# CDK11A (cyclin dependent kinase 11A)

Organism: Homo sapiens
Source: KEA3, GTEx.coexp library
Content: genes co-expressed with the kinase across GTEx samples

Co-expressed genes (300):
ABCA7, ACAP1, ACIN1, ACSF3, ACTR5, ADCK5, AFG3L1P, AGAP6, AKAP17A, AKAP8, AKAP8L, AKNA, ANAPC2, ANKHD1, ANKRD49, ANKZF1, AP5Z1, APBA3, ARHGAP25, ARHGAP4, ARHGAP45, ARHGAP9, ARHGEF1, ARHGEF18, ARID3B,
ASXL1, ATAD3B, ATG16L2, ATG2A, ATP13A1, ATP2A3, AUP1, AXIN1, BANP, BAZ1A, BAZ2A, BCL2L11, BICRA, BRD4, BRPF1, BTN3A1, BUD13, C2orf68, CAPN15, CARD8, CASP1, CASP10, CCDC174, CCDC88B, CCDC9,
CCNK, CD1D, CD37, CDK11B, CDK3, CHD1, CHD2, CHFR, CHKB, CLASRP, CLCN7, CLK2, CLK3, CNOT3, CORO7, CRTC2, CSNK1D, CTC1, CTDP1, DAXX, DCAF15, DDX23, DDX27, DDX39B, DEDD,
DEF6, DENND1C, DHX16, DHX34, DHX38, DIDO1, DNM2, DUS1L, DUS3L, E2F4, E4F1, EDC4, EHMT1, EIF2B5, ELL, ENGASE, ENTPD4, FAM13A-AS1, FAM193B, FBXL6, FHIP1B, FLII, FNBP4, GAK, GATAD2B,
GGA3, GIGYF1, GMEB2, GOLGA1, GPR171, GPR35, GPS2, GRK2, GSDMD, GVINP1, HGS, HLA-A, HLA-B, HLA-F, HNRNPH1, HSPBAP1, HYPK, IKBKB, IKZF1, IL10RA, INPP5D, INTS15, IRF3, ISG20, IST1,
ITGAL, ITK, KAT6A, KDM2A, KDM5C, KDM6A, KDM6B, KHNYN, KLHL6, KLRK1, KMT2D, KRI1, LEMD2, LMBR1L, LPAR2, LRCH4, MAP2K7, MAU2, MDM4, MED15, METTL17, METTL25B, MLXIP, MSL1, MSL2,
MTMR3, MYO9B, NADSYN1, NARF, NDOR1, NDST2, NFATC2IP, NFRKB, NLRC3, NLRC5, NPIPB3, NPIPB4, NPIPB5, NR2C2, NUB1, NUP85, NXF1, OGFOD2, OGFR, PARP12, PARVG, PATL2, PBX2, PCF11, PCNX3,
PHF12, PHRF1, PHYKPL, PIDD1, PIP4P1, POLG, POLG2, POLM, PPP1R35, PPP4R3A, PRDM15, PRKD2, PROSER1, PRPF38B, PRR14, PSMB8-AS1, PSTPIP2, QRICH1, R3HCC1L, RAD9A, RASAL3, RAVER1, RC3H1, RHOT2, RIPK3,
RMC1, RNF166, RNF31, RNF44, RPS6KA1, SAFB, SAP25, SART1, SBNO2, SCAF4, SCML4, SECISBP2, SEMA3F-AS1, SETD1A, SETDB1, SF1, SGF29, SIPA1, SKIC2, SLC9A8, SMCHD1, SP140L, SPSB3, SRCAP, SRRM2,
SRSF4, STARD3, STK10, STK40, STX3, STX4, SUSD6, SZT2, TAF4, TAFAZZIN, TBC1D10C, TCIRG1, TEP1, TEPSIN, TIAL1, TMC8, TMEM259, TMUB2, TNFRSF14, TNIP2, TOP3B, TOR2A, TRABD, TRAF3IP3, TRAPPC14,
TRIM39, TRPC4AP, TSEN54, TSSK3, TTC13, TTC31, TUBGCP2, TXK, TYK2, U2AF1L4, UBN1, UBR2, UIMC1, UNC13D, UPF1, USF1, USP15, USP3, USPL1, VPS16, WASH2P, WASHC1, WDR33, WDR55, WHAMM,
WRAP73, XAB2, XRCC3, YJU2B, YY1AP1, ZBTB17, ZBTB48, ZC3H18, ZC3H3, ZCCHC8, ZNF266, ZNF274, ZNF276, ZNF316, ZNF335, ZNF384, ZNF394, ZNF600, ZNF687, ZNF7, ZNF700, ZNF707, ZNF783, ZSCAN9, ZZEF1
